GO term: myoblast fate determination
Species: Sus scrofa
Database: Gene Ontology annotations
Description: The cell fate determination process in which a cell becomes capable of differentiating autonomously into a myoblast regardless of its environment; upon determination, the cell fate cannot be reversed. A myoblast is a mononucleate cell type that, by fusion with other myoblasts, gives rise to the myotubes that eventually develop into skeletal muscle fibers.
Identifier: GO:0007518
Parent terms: is a cell fate determination; part of myoblast fate commitment
Aspect: biological process
Evidence codes: ISS sequence or structural similarity

Genes annotated directly (1):
- MYOD1 (myogenic differentiation 1): involved in, ISS; ISS PMID:12486129
